Organism: Mus musculus
Source: miEAA, GO Annotations indirect mature

microRNAs (4):
- mmu-miR-25-3p
- mmu-miR-329-3p
- mmu-miR-362-3p
- mmu-miR-466q

microRNA set: extracellular transport (GO:0006858)
